# MYSM1 human tf ARCHS4 coexpression

Organism: Homo sapiens
Source: Enrichr library ARCHS4 TFs Coexp
Set type: genes whose expression correlates most with the named gene across public RNA-seq samples
Resource: http://amp.pharm.mssm.edu/archs4

Genes (299):
AASS ABHD12B ACIN1 AFF1 AGO2 AGTPBP1 AHCTF1 AHSA2P AKAP13 AMD1 ANAPC1 AP000769.1 ARAP2 ARFGEF1 ARFGEF2 ARID1B ARL5B ASH1L ASXL2 ATG2B ATM ATP11B ATXN7 BAZ2A BCLAF1
BDP1 BIRC6 BLTP1 BOD1L1 BPTF BRAF BRWD1 BRWD3 BTAF1 C13orf42 CCDC14 CD46 CDK12 CDK13 CELF1 CEP350 CFLAR CHD1 CHD2 CHD8 CHML CNOT1 CPSF6 CREBZF CRIPTO
DCP2 DDI2 DDX17 DDX39B DDX3X DDX42 DDX5 DDX6 DHX15 DICER1 DIDO1 DMXL1 DMXL2 DNAJC10 DNMT3B DPPA4 DUSP5P1 DYRK1A EIF4B ELK4 EMB EP300 EPC1 ERBIN FAR1
FNBP4 FUBP1 G3BP1 G3BP2 GIMAP3P GOLGA8B GPATCH2L GPATCH8 GVINP1 HAPSTR1 HEATR1 HECTD1 HECTD4 HELLS HELZ HERC1 HHLA1 HNRNPA2B1 HNRNPA3 HNRNPU HUWE1 ICE1 IGF2BP1 IQGAP1 IREB2
ITSN2 JADE1 JARID2 JMJD1C KANSL1 KAT6A KDM2A KDM3B KDM4C KDM6A KDM7A KHDC4 KMT2A KMT2C KMT2D KNTC1 L1TD1 LARP1 LDHAP2 LNPEP LPGAT1 LPP LRBA LTN1 MACF1
MAP3K1 MAP3K2 MBNL1 MDC1 MDM4 MDN1 MED13 MED13L MED14 MEX3C MGA MLLT10 MSH6 MTOR MTX3 MYCBP2 N4BP2L2 NASP NF1 NFAT5 NFKBIZ NIPBL NR2C2 NSD1 NUFIP2
NUP153 NUP205 NUP50 OGA OGT ORC2 OTUD4 PANK3 PARP8 PCF11 PCNX1 PDS5A PHC1 PHC3 PHF3 PIK3C2A PIKFYVE PKN2 PNN POU2F1 PPP4R3A PRDM14 PRDM2 PRKDC PRP4K
PRR14L PRRC2C PSME4 PTAR1 PTBP3 PUM2 QSER1 RALGAPA1 RALGAPB RANBP2 RBL2 RBM12 RBM12B RBM26 RBM33 RBM39 RCC2 RELCH RESF1 RICTOR RIF1 RLF RLIM RNF169 ROCK1
RORA RP11-274B21.1 RP11-345I18.4 RP11-402J7.2 RP11-488L18.4 RP11-686D22.10 RPAP2 RTL3 SALL4 SCAF11 SCAF4 SCAF8 SENP1 SERBP1 SETD2 SETD5 SETX SF3B1 SFPQ SINHCAF SLC16A1 SLC25A36 SLC38A1 SLC39A10 SLTM
SMARCC1 SMCHD1 SMG1P1 SMG1P2 SON SP1 SP3 SPEN SPG11 SRRM2 SRSF11 STK26 STK4 STRN SYNE2 SZT2 TAF1 TAOK1 TASOR2 TC2N TCERG1 TERF1 TET1 TJP1 TNKS2
TNPO1 TNRC6A TPR TRA2B TRAPPC10 TRIM71 TRPM7 TRRAP TXLNGY UBN2 UBP1 UBR2 UBR4 UBR5 UBXN7 USF3 USP15 USP24 USP34 USP7 USP9X UTRN VPS13A VPS13B VPS13C
VPS13D WAPL WASH5P WASHC4 WDFY3 WDR26 WDR75 WNK1 XPO1 YTHDC2 ZBTB37 ZBTB44 ZC3H11A ZFC3H1 ZFP42 ZKSCAN8 ZMYM4 ZNF207 ZNF24 ZNF326 ZNF587B ZNF736 ZNF767P ZRANB2
